TRIB3 (tribbles pseudokinase 3)
Homo sapiens, KEA3, prePPI library

Content: binding partners predicted by PrePPI

Interacting proteins (1746):
AAAS, AADAC, AAK1, AANAT, ABCA1, ABCA2, ABCG1, ABI1, ABI2, ABI3, ABL1, ABL2, ACACA, ACADL, ACADVL, ACAP1, ACAP2, ACD, ACIN1, ACOT1, ACOT12, ACOT2, ACP6, ACR, ACVR1,
ACVR1B, ACVR1C, ACVR2A, ACVR2B, ACVRL1, ADCK1, ADCK2, ADCY10, ADCY2, ADCY3, ADCY4, ADCY6, ADCY9, ADD1, ADD2, ADGRV1, ADIG, ADIPOQ, ADNP, ADORA1, ADORA2A, ADORA2B, ADRB2, AFAP1L1, AGAP1,
AGAP3, AGAP5, AGER, AGFG1, AGFG2, AGGF1, AGPAT1, AGPAT2, AGPAT4, AGRP, AGT, AHSG, AIDA, AIP, AJUBA, AKAP1, AKT1, AKT2, AKT3, AKTIP, ALMS1, ALOX5AP, ALPK2, ALS2, ALX1,
ALX3, AMFR, AMH, AMHR2, AMPH, ANAPC10, ANAPC11, ANAPC4, ANG, ANGPTL4, AP3S1, APC, APLP1, APOA1, APOA4, APOA5, APOB, APOBEC1, APOC1, APOC2, APOC3, APOE, APOM, APP, APPL1,
AR, ARAF, ARAP1, ARFGEF3, ARFIP1, ARHGAP33, ARHGDIA, ARHGEF1, ARHGEF11, ARHGEF16, ARHGEF18, ARHGEF19, ARHGEF2, ARHGEF26, ARHGEF28, ARHGEF4, ARHGEF5, ARHGEF7, ARHGEF9, ARIH2, ARL4A, ARPP19, ARR3, ARRB1, ARRB2,
ASAP2, ASNS, ASNSD1, ATF4, ATF5, ATG10, ATG5, ATG7, ATP11A, ATP11B, ATP1A1, ATP8B1, ATR, ATXN1, AUP1, AURKA, AURKB, AURKC, AVP, AVPR1A, AXIN1, AXL, AZU1, BAAT, BAG5,
BAHD1, BAIAP2, BAIAP2L2, BAK1, BAP1, BARD1, BARHL2, BARX2, BAX, BAZ2A, BCAR1, BCCIP, BCKDK, BCL2, BCL2L1, BCL3, BCL6, BCR, BDNF, BIN1, BIRC2, BIRC5, BIRC7, BLK, BMI1,
BMP10, BMP4, BMP6, BMP7, BMPR1A, BMPR1B, BMPR2, BMX, BOLL, BRAF, BRCA1, BRCA2, BRD4, BRSK2, BSG, BTK, BTN2A1, BTRC, BUB1, BUB1B, C1QB, C1QC, C1QTNF2, CAB39, CACNA1G,
CALD1, CAMK1, CAMK1D, CAMK1G, CAMK2A, CAMK2B, CAMK2D, CAMK2G, CAMK4, CAMKK1, CAMKK2, CAMKMT, CAMKV, CAMP, CAMTA2, CAPN10, CARD11, CASP3, CAT, CATSPER1, CATSPER4, CAV1, CAV3, CBLB, CBLC,
CBLL1, CBS, CBX3, CBX4, CBX5, CBX8, CC2D1A, CC2D1B, CCDC85B, CCL2, CCL5, CCNB1, CCND1, CCND2, CCNY, CD28, CD2AP, CD4, CD44, CD6, CD74, CD80, CD81, CDADC1, CDC14B,
CDC25A, CDC25C, CDC27, CDC34, CDC42BPA, CDC42BPB, CDC42BPG, CDC7, CDH1, CDH13, CDH2, CDH4, CDK1, CDK10, CDK11A, CDK11B, CDK12, CDK13, CDK14, CDK15, CDK16, CDK17, CDK18, CDK2, CDK20,
CDK3, CDK4, CDK5, CDK6, CDK7, CDK8, CDK9, CDKL1, CDKL2, CDKL3, CDKL4, CDKL5, CDKN1A, CDKN1B, CDKN2A, CDKN2D, CDKN3, CDO1, CDX2, CEACAM1, CEBPA, CEBPB, CEBPG, CELF1, CELSR1,
CELSR2, CENPE, CER1, CERS6, CERT1, CHAC1, CHEK1, CHEK2, CHMP1A, CHRM5, CHRNA7, CHRNB1, CHRNB4, CHUK, CIDEA, CILK1, CISH, CIT, CKS1B, CLEC7A, CLIC4, CLK1, CLK2, CLK3, CLK4,
CLN8, CNBP, CNOT4, CNTN4, COBL, COG7, COL18A1, COL1A1, COL4A2, COLEC12, COP1, COPS6, COQ8A, COQ8B, CPN1, CPNE7, CPT1A, CRABP2, CREB3L1, CREBBP, CRK, CRKL, CRX, CRYAA, CSF1,
CSF1R, CSK, CSNK1A1, CSNK1A1L, CSNK1D, CSNK1E, CSNK1G1, CSNK1G2, CSNK1G3, CSNK2A1, CSNK2A2, CSNK2A3, CSNK2B, CST3, CSTA, CSTB, CTBP1, CTCF, CTCFL, CTH, CTNNA1, CTNNB1, CTNNBIP1, CTR9, CTTN,
CUL1, CUL3, CX3CL1, CXADR, CXCL10, CXCL12, CXCL3, CXCL8, CYTH2, DAB1, DAG1, DAGLA, DAGLB, DAPK2, DAPK3, DAZ1, DAZL, DBN1, DBNL, DCAF13, DCAF6, DCAF7, DCAF8, DCLK1, DCLK2,
DCLK3, DDIT3, DDR1, DDR2, DDRGK1, DENND5A, DEPTOR, DERL3, DGCR8, DGKD, DGKK, DGKQ, DHCR7, DHH, DICER1, DIPK2A, DKK3, DLAT, DLL1, DLL3, DLX2, DLX5, DMBX1, DMPK, DNAJA3,
DNAJB6, DNAJB9, DNAJC4, DNMT1, DOCK6, DOCK7, DPH3, DRD1, DRD5, DTX1, DTX3L, DUSP1, DUSP12, DUSP16, DUSP3, DUSP6, DUSP7, DUSP8, DUSP9, DVL1, DYRK1A, DYRK1B, DYRK2, DYRK3, DYRK4,
E2F1, E2F6, EDA, EDA2R, EDEM3, EEF1G, EEFSEC, EFNA1, EGFR, EGLN2, EHD4, EHMT1, EIF2AK1, EIF2AK2, EIF2AK3, EIF2B4, EIF4A3, EIF4B, EIF4EBP1, EIF5, EIF5AL1, ELANE, EMX1, ENG, ENPP1,
EP300, EPB41, EPB41L4A, EPB41L5, EPHA1, EPHA10, EPHA2, EPHA3, EPHA4, EPHA5, EPHA6, EPHA7, EPHA8, EPHB1, EPHB2, EPHB3, EPHB4, EPHB6, EPS8L2, EPS8L3, ERBB2, ERBB3, ERBB4, ERCC8, ERN1,
ERN2, ESR1, ESRRA, ESX1, ETNK1, ETNK2, ETV5, EVA1C, EVI5L, EXOSC4, EXOSC6, EZR, F3, FA2H, FABP1, FABP2, FABP3, FABP4, FADS1, FADS2, FADS2B, FADS3, FAF1, FARP1, FARP2,
FARSA, FASLG, FASN, FBLIM1, FBXO2, FBXO24, FBXO25, FBXW11, FBXW7, FBXW8, FCER1A, FCHSD1, FEM1A, FER, FERMT2, FES, FGD2, FGD4, FGD5, FGF2, FGF21, FGFR1, FGFR2, FGFR3, FGFR4,
FGR, FHL2, FITM2, FKBP1A, FLAD1, FLNA, FLT1, FLT3, FLT4, FLYWCH1, FN1, FNDC1, FNDC3B, FOXA1, FOXA2, FOXC2, FOXM1, FOXN3, FOXO1, FOXO4, FOXS1, FPGS, FRK, FRMD4A, FRMD7,
FRMD8, FRS2, FSD2, FST, FSTL3, FXN, FYN, FZR1, GAB1, GAB2, GABPA, GADD45A, GADD45B, GADD45G, GAK, GATA2, GATA4, GATD1, GCH1, GCHFR, GDF11, GDF15, GDF2, GDF6, GDF9,
GFI1, GH1, GHR, GIMAP5, GIP, GIPC1, GIT1, GIT2, GJA3, GJC2, GLI1, GLI2, GLI3, GLIS3, GLS, GLS2, GMIP, GNMT, GOLGA4, GORASP1, GORASP2, GOT1, GPAA1, GPAM, GPAT3,
GPAT4, GPS2, GPX1, GRAP, GRAPL, GRB10, GRB14, GRB2, GRK1, GRK2, GRK3, GRK4, GRK5, GRK6, GRK7, GRN, GSK3A, GSK3B, GSTO1, GTF2A2, GTF2F1, GTF2H1, GTPBP4, GUCY2C, GUCY2D,
HACD3, HASPIN, HBEGF, HCAR3, HCK, HCLS1, HDAC1, HDAC2, HDAC4, HDAC5, HDAC9, HDLBP, HERC2, HERC2P3, HERPUD1, HERPUD2, HEXIM1, HEXIM2, HGF, HGS, HHEX, HHIPL1, HINFP, HIP1, HIPK1,
HIPK2, HIPK3, HIPK4, HLA-B, HLCS, HMGB2, HNF4A, HOMER1, HOPX, HOXA2, HOXA5, HOXD13, HOXD3, HPGDS, HRH1, HRH3, HS1BP3, HSF1, HSF4, HSP90B1, HSPA4, HSPA5, HSPA8, HSPB7, HTR1B,
HTR2A, HTR2B, IBTK, ICAM1, IFNG, IFT25, IGF1R, IGFBP1, IGFBP2, IGFBP3, IGFBP5, IGFBP7, IKBKB, IKBKE, IKBKG, IKZF4, IL10RA, IL12A, IL16, IL1A, IL1B, IL1RAPL1, IL22RA2, IL27RA, IL3,
IL31RA, IL4, IL5, IL6, IL6R, IL6ST, ILK, INF2, INHA, INHBA, INHBB, INHBE, INPP5D, INPP5J, INPPL1, INS, INSR, INSRR, IQGAP3, IRAK1, IRAK2, IRAK3, IRAK4, IRF4, IRS1,
IRS2, IRX5, ISL2, ITGA2, ITGA5, ITGA6, ITGA7, ITK, ITLN1, ITSN1, ITSN2, JAG1, JAK1, JAK2, JAK3, JMY, JUP, KALRN, KANSL3, KAT2B, KAT5, KAT6A, KAT8, KATNB1, KCNJ11,
KCNK3, KCTD10, KCTD15, KDR, KIT, KLF10, KLF2, KLF4, KLHL9, KRABD2, KRIT1, KSR1, KSR2, L3MBTL1, LAMB1, LAMB3, LAMTOR5, LARP4, LATS1, LATS2, LBP, LCAT, LCK, LDLRAP1, LEF1,
LEP, LEPR, LHB, LHCGR, LHX1, LHX4, LHX5, LIMK1, LIMK2, LIN28A, LIN28B, LMCD1, LMO2, LMTK1, LMTK2, LMTK3, LMX1A, LNX1, LPIN1, LPIN2, LRP6, LRPAP1, LRRC24, LRRK1, LRRK2,
LTBP4, LTBR, LTC4S, LY6G6F, LY96, LYN, LYST, M6PR, MAD2L1, MADD, MAFF, MAFK, MAG, MAK, MAP1B, MAP2K1, MAP2K2, MAP2K3, MAP2K5, MAP2K6, MAP2K7, MAP3K1, MAP3K10, MAP3K11, MAP3K12,
MAP3K13, MAP3K14, MAP3K19, MAP3K2, MAP3K20, MAP3K21, MAP3K3, MAP3K4, MAP3K5, MAP3K6, MAP3K7, MAP3K8, MAP3K9, MAP4K1, MAP4K2, MAP4K3, MAP4K4, MAP4K5, MAPK1, MAPK10, MAPK11, MAPK12, MAPK13, MAPK14, MAPK15,
MAPK3, MAPK4, MAPK6, MAPK7, MAPK8, MAPK8IP1, MAPK8IP2, MAPK8IP3, MAPK9, MAPKAPK2, MAPKAPK3, MAPKAPK5, MARK1, MARK2, MARK3, MARK4, MAS1, MAST1, MAST2, MAST3, MAST4, MASTL, MATK, MAX, MAZ,
MBD1, MBD3, MCAT, MCF2L, MCM3AP, MDM2, MECP2, MECR, MED1, MELK, MEN1, MERTK, MFGE8, MFSD12, MGST2, MIA3, MID1, MIF, MINK1, MKNK1, MKNK2, MLKL, MLLT1, MLX, MLXIPL,
MMP14, MMP19, MMP9, MNMIP1, MOGAT2, MOGAT3, MOK, MOS, MPP1, MPPE1, MRPL10, MSH6, MSR1, MST1R, MSTN, MTOR, MTRR, MUL1, MUSK, MYC, MYLIP, MYLK2, MYLK3, MYLK4, MYO18A,
NANOG, NCF1, NCF1B, NCF4, NCK1, NCK2, NCOA3, NCOR2, NDFIP2, NDRG1, NDUFAF1, NDUFS4, NECAB3, NECTIN2, NEIL1, NEK1, NEK10, NEK11, NEK2, NEK3, NEK4, NEK5, NEK6, NEK7, NEK9,
NEXN, NF2, NFAM1, NFE2L2, NFKB1, NFKBIA, NFKBID, NFX1, NGEF, NGF, NGFR, NHEJ1, NHLRC1, NIBAN1, NIM1K, NKX2-5, NLK, NME1, NME2, NODAL, NOG, NOTCH1, NOTCH2, NOTCH3, NOTCH4,
NPAS4, NPC2, NPHP1, NPM1, NPR1, NPTN, NR1H2, NR1H3, NR4A1, NR4A3, NR5A1, NRAP, NRBP1, NRBP2, NRG1, NSMAF, NTN1, NTRK1, NTRK2, NTRK3, NUAK1, NUAK2, NUDC, NUMBL, OGA,
OPRD1, OS9, OSBPL2, OSBPL6, OSMR, OTP, OTUB1, OTUD4, OXSR1, OXT, P4HA1, P4HA2, PAAF1, PACSIN2, PACSIN3, PAK1, PAK2, PAK3, PAK4, PAK5, PAK6, PARP1, PASK, PAX4, PBK,
PCBD1, PCGF2, PCSK9, PDCD10, PDE3B, PDGFA, PDGFB, PDGFD, PDGFRA, PDGFRB, PDHX, PDIK1L, PDLIM5, PDLIM7, PDPK1, PDZK1, PDZRN3, PEA15, PEAK1, PELI1, PEX10, PEX2, PEX7, PF4, PGF,
PHF10, PHF13, PHF21A, PHKG1, PHKG2, PHLDA3, PIAS4, PICK1, PIK3C2A, PIK3R1, PIK3R3, PIK3R4, PILRB, PIM1, PIM2, PIM3, PIN1, PINK1, PIP4K2C, PIP5K1C, PIPOX, PIWIL2, PKHD1L1, PKIA, PKIB,
PKIG, PKMYT1, PKN1, PKN2, PKN3, PLA2G10, PLA2G15, PLA2G1B, PLA2G4B, PLCG1, PLCG2, PLCH2, PLD1, PLD2, PLD6, PLEK, PLEKHA1, PLEKHA6, PLEKHA7, PLEKHG2, PLEKHG4B, PLEKHH3, PLEKHO2, PLK1, PLK2,
PLK3, PLK4, PLK5, PLOD1, PLXNA3, PML, PNCK, POLDIP2, POLDIP3, POMK, POT1, PPARD, PPARG, PPARGC1A, PPARGC1B, PPBP, PPIL2, PPL, PPP1R15A, PPP1R2, PPP1R2B, PPP2CA, PPP2R1A, PRAG1, PRDM16,
PRDM6, PRDX2, PRDX3, PRF1, PRG3, PRKAA1, PRKAA2, PRKAB1, PRKAB2, PRKACA, PRKACB, PRKACG, PRKAR1B, PRKAR2A, PRKCA, PRKCB, PRKCD, PRKCE, PRKCG, PRKCH, PRKCI, PRKCQ, PRKCZ, PRKD1, PRKD2,
PRKD3, PRKDC, PRKG1, PRKG2, PRKN, PRKRA, PRKX, PRKY, PRLR, PRMT5, PRMT7, PRMT8, PROK1, PROK2, PROP1, PROX1, PRP4K, PRPF19, PRRX1, PRSS8, PSEN1, PSEN2, PSKH1, PSKH2, PSMA1,
PSMA2, PSMA3, PSMA4, PSMA6, PSMA7, PSMB1, PSMB10, PSMB3, PSMB5, PSMB7, PSMB8, PSMB9, PSMD1, PSMD10, PSMD12, PSMD13, PSMD14, PSMD2, PSMD3, PSMD4, PSMD8, PSMD9, PSME1, PSME2, PSME3,
PSPH, PTEN, PTGDS, PTGER1, PTGES, PTGES2, PTGES3, PTGS2, PTK2, PTK2B, PTK6, PTP4A1, PTPN1, PTPN11, PTPN2, PTPN3, PTPN5, PTPN7, PTPRC, PTPRF, PTPRN, PTPRQ, PVR, PXDN, PXDNL,
PXK, PYDC1, PYGO2, QKI, R3HDM4, RAB24, RAB29, RAB3D, RABL6, RAD50, RAD9A, RAF1, RAG1, RANBP2, RARA, RARG, RASA3, RASAL1, RASSF1, RB1, RBBP5, RBBP6, RBCK1, RBFOX2, RBM14,
RBM4, RBM44, RBM48, RBP4, RBPMS, RCAN1, RCHY1, RCOR2, RELA, RELN, REST, RET, RFFL, RFX5, RGL2, RGS19, RGS3, RGS4, RHBDD3, RHBDF2, RIDA, RIOK1, RIOK3, RIOX1, RIPK1,
RIPK2, RIPK3, RLIM, RNF10, RNF11, RNF115, RNF126, RNF128, RNF133, RNF135, RNF139, RNF144B, RNF151, RNF168, RNF180, RNF182, RNF2, RNF24, RNF25, RNF31, RNF4, RNF41, RNF5, RNF6, RNF7,
RNF8, ROBO4, ROCK1, ROCK2, ROR1, ROR2, ROS1, RPGRIP1, RPH3A, RPH3AL, RPS3, RPS4X, RPS5, RPS6KA1, RPS6KA2, RPS6KA3, RPS6KA4, RPS6KA6, RPS6KB1, RPS6KB2, RPS6KC1, RPS6KL1, RPSA, RPTOR, RSF1,
RSL1D1, RUFY3, RUNX1, RUNX2, RUSC2, RXRA, RYK, S1PR2, SAMSN1, SAP30L, SATB2, SBDS, SBK1, SBK2, SBK3, SCAP, SCARF1, SCMH1, SCP2, SCPEP1, SCYL1, SCYL2, SCYL3, SECISBP2, SENP1,
SENP2, SEPSECS, SETDB1, SFN, SGK1, SGK3, SGSM1, SH2B2, SH2D2A, SH2D3A, SH2D4A, SH2D4B, SH3BP2, SH3BP5, SH3D19, SH3GLB1, SH3PXD2B, SH3RF1, SH3RF3, SHB, SHC1, SHC4, SHE, SHH, SIAH1,
SIAH2, SIK1, SIK2, SIK3, SIN3A, SIPA1L1, SIPA1L2, SIPA1L3, SIRT1, SIRT6, SIX2, SKI, SKIL, SKP1, SLA, SLA2, SLC27A1, SLC2A12, SLC37A4, SLC4A11, SLK, SMAD1, SMAD2, SMAD3, SMAD4,
SMAD6, SMAP2, SMARCA4, SMARCB1, SMARCC1, SMARCD3, SMG5, SMNDC1, SMO, SMPD3, SMURF1, SNCA, SND1, SNIP1, SNRK, SNX15, SNX17, SNX33, SNX6, SNX9, SOCS1, SOCS2, SOCS3, SOCS4, SOCS5,
SOCS6, SOCS7, SOD1, SOD2, SORBS1, SORBS3, SORL1, SOST, SOX12, SOX14, SOX15, SOX2, SOX5, SOX6, SOX8, SP100, SPACA3, SPATA13, SPI1, SPINK5, SPRED1, SPRED2, SPRED3, SPTA1, SQSTM1,
SRC, SRCIN1, SRD5A1, SRD5A2, SRMS, SRPK1, SRSF12, SRXN1, STAB1, STAC, STAC3, STAR, STARD3, STAT1, STAT3, STAT5A, STAT5B, STAT6, STK11, STK16, STK17B, STK24, STK25, STK26, STK3,
STK31, STK32A, STK32B, STK32C, STK33, STK35, STK36, STK38, STK38L, STK39, STK4, STK40, STKLD1, STRADA, STRADB, STUB1, STX3, STXBP4, SUMO1, SUMO3, SUV39H1, SYK, SYNJ1, SYNJ2, SYTL1,
SYTL2, TAB2, TAF6, TAF8, TAOK2, TAOK3, TARBP2, TARS1, TBCK, TBK1, TBR1, TBX3, TBX5, TCF7L2, TDRD1, TEC, TEK, TERF1, TESC, TESK2, TEX14, TEX30, TFAP4, TFG, TGFB1,
TGFB1I1, TGFB3, TGFBR1, TGFBR2, TGFBR3, TGIF1, THAP4, THBS1, THRA, THY1, TICAM1, TIE1, TIMP4, TLK1, TLK2, TMEM62, TNF, TNFAIP1, TNFRSF11A, TNFRSF11B, TNFRSF14, TNFRSF4, TNFRSF8, TNFSF11, TNFSF15,
TNFSF4, TNIK, TNK1, TNK2, TNNI3, TNRC18, TNS1, TNS4, TP53, TP53RK, TP63, TP73, TPBG, TPI1, TRAF1, TRAF2, TRAF4, TRAF5, TRAF6, TRAF7, TRERF1, TRIB1, TRIB2, TRIM11, TRIM13,
TRIM16, TRIM17, TRIM21, TRIM25, TRIM28, TRIM32, TRIM46, TRIM68, TRIM9, TRIP10, TSC2, TSG101, TSPYL2, TSSK1B, TSSK2, TSSK3, TSSK4, TSSK6, TTBK1, TTBK2, TTK, TTLL13, TUB, TUT4, TXK,
TXNIP, TYK2, U2SURP, UBA6, UBALD2, UBD, UBE2A, UBE2B, UBE2C, UBE2D1, UBE2D3, UBE2E1, UBE2E2, UBE2E3, UBE2G2, UBE2H, UBE2K, UBE2M, UBE2N, UBE2Q2, UBE2R2, UBE2S, UBE2T, UBE2V1, UBE2V2,
UBL4A, UBOX5, UBQLN1, UBR2, UBTD1, UBXN1, UCHL1, UHMK1, UHRF2, ULK1, ULK2, ULK3, ULK4, UNC13D, UNCX, UQCRFS1, UQCRFS1P1, USF1, USF2, USH2A, USP10, USP11, USP15, USP16, USP17L2,
USP3, USP36, USP4, USP7, USP8, USP9X, VAPB, VARS1, VAV1, VAV2, VAV3, VAX1, VCP, VCPIP1, VEGFA, VEGFB, VEGFC, VHL, VHLL, VKORC1, VLDLR, VPS28, VRK1, VRK2, VRK3,
VSX1, VSX2, VTN, VWC2, WDR20, WDR44, WDR45, WDR48, WDR77, WDSUB1, WDTC1, WEE1, WEE2, WFS1, WNK1, WNK2, WNK3, WNK4, WNT10B, WNT4, WWC1, WWTR1, XRCC1, XRCC4, YBX2,
YBX3, YES1, YOD1, YRDC, YWHAB, YWHAE, YWHAG, YWHAH, YWHAQ, YWHAZ, ZAP70, ZEB2, ZFYVE1, ZFYVE16, ZFYVE28, ZFYVE9, ZMYND8, ZNF202, ZNF593, ZNF675, ZNRF1
